# 5'-3' exonuclease activity

Organism: Dictyostelium discoideum
Source: Gene Ontology annotations
Aspect: molecular function
Evidence codes: IBA biological aspect of ancestor; IEA electronic annotation; ISS sequence or structural similarity

Catalysis of the hydrolysis of ester linkages within nucleic acids by removing nucleotide residues from the 5' end.

Genes annotated directly (5):
- repG (flap structure specific endonuclease 1): enables, IBA; IEA
- exo1 (5'3'-exonuclease N- and I-domain-containing protein): enables, ISS
- mtmr15 (myotubularin related protein 15): enables, IBA
- xrn1 (5'-3' exoribonuclease): enables, IEA
- polA (3'-5' exonuclease domain-containing protein): enables, IEA

Further genes annotated to more specific terms (7):
cpsf3, dclre1, DDB_G0272997, DDB_G0288779, DDB_G0289921, DDB_G0293864, xrn2

Identifier: GO:0008409
Parent terms: is a exonuclease activity
Child terms with annotated genes: 5'-3' RNA exonuclease activity (7); 5'-3' DNA exonuclease activity (4)
